# T cell, Synovium

Organism: Homo sapiens
Source: CellMarker 2.0
Tissue: Synovium
Condition: normal

Marker genes (4):
- CD3D (CD3 delta subunit of T-cell receptor complex): experiment (PMID 31061532)
- CD2 (CD2 molecule): experiment (PMID 31061532)
- CD3: experiment (PMID 20105279, 25109449, 31061532); review (PMID 33746955)
- PTPRC (protein tyrosine phosphatase receptor type C): reported as CD45; experiment (PMID 31061532)

Cell Ontology: CL:0000084
Papers: IL-12p40/IL-23p40 Blockade With Ustekinumab Decreases the Synovial Inflammatory Infiltrate Through Modulation of Multiple Signaling Pathways Including MAPK-ERK and Wnt. Frontiers in immunology 2021 (PMID 33746955) | Flow cytometric characterization of freshly isolated and culture expanded human synovial cell populations in patients with chronic arthritis. Arthritis research & therapy 2010 (PMID 20105279) | Clock gene expression in different synovial cells of patients with rheumatoid arthritis and osteoarthritis. Acta histochemica 2014 (PMID 25109449) | Defining inflammatory cell states in rheumatoid arthritis joint synovial tissues by integrating single-cell transcriptomics and mass cytometry. Nature immunology 2019 (PMID 31061532)
